Organism: Bos taurus
Source: Gene Ontology annotations
Aspect: molecular function
Evidence codes: IBA biological aspect of ancestor; IEA electronic annotation; ISS sequence or structural similarity

Genes annotated directly (7):
- MPND (MPN domain containing): enables, IBA
- COPS5 (COP9 signalosome subunit 5): enables, IBA
- STAMBPL1 (STAM binding protein like 1): enables, IEA
- EIF3F (eukaryotic translation initiation factor 3 subunit F): enables, IBA; IEA
- STAMBP (STAM binding protein): enables, IEA
- EIF3H (eukaryotic translation initiation factor 3 subunit H): enables, IBA
- BRCC3 (BRCA1/BRCA2-containing complex subunit 3): enables, ISS; IBA; IEA

GO term: metal-dependent deubiquitinase activity
An metal-dependent isopeptidase activity that cleaves ubiquitin from a target protein to which it is conjugated.
Identifier: GO:0140492
Synonyms: metal-dependent ubiquitin-like hydrolase activity; metal-dependent ubiquitinyl-like hydrolase activity
Parent terms: is a metallopeptidase activity; is a deubiquitinase activity
